Organism: Rattus norvegicus
Source: miEAA, GO Annotations indirect mature

microRNAs (3):
- rno-miR-7a-5p
- rno-miR-7b
- rno-miR-141-3p

microRNA set: damaged DNA binding (GO:0003684)
